GO term: negative regulation of odontoblast differentiation
Species: Homo sapiens
Database: Gene Ontology annotations
Description: Any process that stops, prevents or reduces the frequency, rate or extent of odontoblast differentiation.
Identifier: GO:1901330
Synonyms: down regulation of odontoblast differentiation; down-regulation of odontoblast differentiation; downregulation of odontoblast differentiation
Parent terms: is a inhibition of neuroepithelial cell differentiation; is a regulation of odontoblast differentiation
Regulates: negatively regulates odontoblast differentiation
Aspect: biological process
Evidence codes: IEA electronic annotation; ISS sequence or structural similarity

Genes annotated directly (1):
- MSX1 (msh homeobox 1): involved in, ISS; IEA
